GO term: synaptic vesicle clustering
Species: Bos taurus
Database: Gene Ontology annotations
Description: The process that results in grouping synaptic vesicles in presynaptic structures.
Identifier: GO:0097091
Parent terms: is a synaptic vesicle localization; part of synaptic vesicle cycle
Aspect: biological process
Evidence codes: IBA biological aspect of ancestor; IEA electronic annotation; ISS sequence or structural similarity

Genes annotated directly (6):
- BSN (bassoon presynaptic cytomatrix protein): involved in, IEA
- CDH2 (cadherin 2): involved in, ISS
- SCRIB (scribble planar cell polarity protein): involved in, IEA
- SYN1 (synapsin I): involved in, IBA
- SYN2 (synapsin II): involved in, IEA
- SYNDIG1 (synapse differentiation inducing 1): involved in, ISS; IBA
